# CDC37

Organism: Homo sapiens
Source: Enrichr library BioPlex 2017
Set type: proteins that physically interact with the named protein or belong to its complex
Resource: http://bioplex.hms.harvard.edu/

Genes (16):
AKT3, BTK, CDK11A, CDK4, CDK9, CLK3, FYN, ITK, MAP2K5, MAP3K6, PCBP1, PDIK1L, PSKH2, STK35, TNK2, YES1
